Gene set: PMC10380201__F7
Species: Homo sapiens
Database: Harmonizome dataset PFOCR Pathway Figure Associations 2024
Description: Small-Extracellular-Vesicle-Derived miRNA Profile Identifies miR-483-3p and miR-326 as Regulators in the Pathogenesis of Antiphospholipid Syndrome (APS) (Pathway Figure Optical Character Recognition, )
Study: PMC10380201
Link: https://pfocr.wikipathways.org/figures/PMC10380201__F7.html
Set type: pathway
Association: protein-pathway associations extracted from figures in published literature
Measurement: association by literature curation

Genes (7):
- VCAM1 (vascular cell adhesion molecule 1)
- ICAM1 (intercellular adhesion molecule 1)
- CD80 (CD80 molecule)
- MTOR (mechanistic target of rapamycin kinase)
- PTEN (phosphatase and tensin homolog)
- F3 (coagulation factor III, tissue factor)
- TF (transferrin)
